SKF 29661
Homo sapiens, Probes & Drugs

Targets (4):
- ADRA2A (adrenoceptor alpha 2A): biochemical pActivity 4.0
- ADRA2B (adrenoceptor alpha 2B): biochemical pActivity 4.0
- ADRA2C (adrenoceptor alpha 2C): biochemical pActivity 4.0
- PNMT (phenylethanolamine N-methyltransferase): biochemical pActivity 6.55
